Organism: Rattus norvegicus
Source: Reactome, Enrichment Map gene sets
Note: members projected from human orthologs

Genes (52):
- Adrm1 (ADRM1 26S proteasome ubiquitin receptor)
- Atm (ATM serine/threonine kinase)
- Ccna1 (cyclin A1)
- Ccna2 (cyclin A2)
- Ccne1 (cyclin E1)
- Ccne2 (cyclin E2)
- Cdk2 (cyclin dependent kinase 2)
- Cdkn1a (cyclin-dependent kinase inhibitor 1A)
- Cdkn1b (cyclin-dependent kinase inhibitor 1B)
- Cdkn1c (cyclin-dependent kinase inhibitor 1C)
- Chek2 (checkpoint kinase 2)
- Cop1 (COP1, E3 ubiquitin ligase)
- Mdm2 (MDM2 proto-oncogene)
- Mdm4 (MDM4 regulator of p53)
- Phf20 (PHD finger protein 20)
- Psma1 (proteasome 20S subunit alpha 1)
- Psma2 (proteasome 20S subunit alpha 2)
- Psma3 (proteasome 20S subunit alpha 3)
- Psma4 (proteasome 20S subunit alpha 4)
- Psma5 (proteasome 20S subunit alpha 5)
- Psma6 (proteasome 20S subunit alpha 6)
- Psma7 (proteasome 20S subunit alpha 7)
- Psmb1 (proteasome 20S subunit beta 1)
- Psmb2 (proteasome 20S subunit beta 2)
- Psmb3 (proteasome 20S subunit beta 3)
- Psmb4 (proteasome 20S subunit beta 4)
- Psmb5 (proteasome 20S subunit beta 5)
- Psmb6 (proteasome 20S subunit beta 6)
- Psmb6l1 (proteasome 20S subunit beta 6 like 1)
- Psmb7 (proteasome 20S subunit beta 7)
- Psmc1 (proteasome 26S subunit, ATPase 1)
- Psmc2 (proteasome 26S subunit, ATPase 2)
- Psmc3 (proteasome 26S subunit, ATPase 3)
- Psmc4 (proteasome 26S subunit, ATPase 4)
- Psmc5 (proteasome 26S subunit, ATPase 5)
- Psmc6 (proteasome 26S subunit, ATPase 6)
- Psmd1 (proteasome 26S subunit, non-ATPase 1)
- Psmd11 (proteasome 26S subunit, non-ATPase 11)
- Psmd12 (proteasome 26S subunit, non-ATPase 12)
- Psmd13 (proteasome 26S subunit, non-ATPase 13)
- Psmd14 (proteasome 26S subunit, non-ATPase 14)
- Psmd2 (proteasome 26S subunit ubiquitin receptor, non-ATPase 2)
- Psmd3 (proteasome 26S subunit, non-ATPase 3)
- Psmd6 (proteasome 26S subunit, non-ATPase 6)
- Psmd7 (proteasome 26S subunit, non-ATPase 7)
- Psmd8 (proteasome 26S subunit, non-ATPase 8)
- Rps27a (ribosomal protein S27a)
- Tp53 (tumor protein p53)
- Ubb (ubiquitin B)
- Ubbl1 (ubiquitin B like 1)
- Ubc (ubiquitin C)
- Zfp385a (zinc finger protein 385A)

Pathway: p53-Dependent G1 S DNA damage checkpoint
Identifier: R-RNO-69580.1
